Gene list: phospholipase c-epsilon pathway
Species: Homo sapiens
Database: Harmonizome dataset Biocarta Pathways
Link: http://cgap.nci.nih.gov/Pathways/BioCarta/h_plcePathway
Set type: pathway
Association: protein-pathway associations from curated pathways
Measurement: association by literature curation

Genes (12):
- ADRB2 (adrenoceptor beta 2)
- RAP2B (RAP2B, member of RAS oncogene family)
- PRKACB (protein kinase cAMP-activated catalytic subunit beta)
- PRKAR2A (protein kinase cAMP-dependent type II regulatory subunit alpha)
- PRKACG (protein kinase cAMP-activated catalytic subunit gamma)
- GNAS (GNAS complex locus)
- PRKAR2B (protein kinase cAMP-dependent type II regulatory subunit beta)
- PTGER1 (prostaglandin E receptor 1)
- PRKAR1A (protein kinase cAMP-dependent type I regulatory subunit alpha)
- PLCE1 (phospholipase C epsilon 1)
- RAPGEF3 (Rap guanine nucleotide exchange factor 3)
- PRKAR1B (protein kinase cAMP-dependent type I regulatory subunit beta)
